protein import into peroxisome membrane
Schizosaccharomyces pombe, Gene Ontology annotations

The targeting of proteins into the peroxisomal membrane. The process is not well understood, but both signals and mechanism differ from those involved in peroxisomal matrix protein import.

Identifier: GO:0045046
Synonyms: peroxisome membrane protein import; protein transport into peroxisome membrane
Parent terms: is a intracellular protein transport; is a peroxisomal membrane transport; is a protein localization to membrane; is a protein localization to peroxisome; is a establishment of protein localization to peroxisome; is a establishment of protein localization to membrane
Aspect: biological process
Evidence codes: IBA biological aspect of ancestor; ISS sequence or structural similarity

Genes annotated directly (3):
- pex16 (Pex16 family peroxisome import protein): involved in, ISS
- pex19 (protein Pex19): involved in, IBA
- pex3 (peroxin-3 peroxisome import protein): involved in, IBA
